Organism: Homo sapiens
Source: Gene Ontology annotations
Aspect: biological process
Evidence codes: IBA biological aspect of ancestor; IDA direct assay; IEA electronic annotation; IMP mutant phenotype

Genes annotated directly (4):
- C2CD3: involved in, IDA PMID:24997988; IBA; IEA
- CPAP: involved in, IDA PMID:22020124; IBA
- POC5 (POC5 centriolar protein): involved in, IMP PMID:32946374
- WDR90 (WD repeat domain 90): involved in, IMP PMID:32946374

GO term: centriole elongation
The centrosome organization process by which a centriole increases in length as part of the process of replication.
Identifier: GO:0061511
Parent terms: is a cell cycle process; part of centriole replication
